Atf7
Mus musculus, miEAA, miRTarBase mature

microRNAs (13):
- mmu-miR-466d-3p
- mmu-miR-467g
- mmu-miR-669f-3p
- mmu-miR-297b-3p
- mmu-miR-3089-5p
- mmu-miR-466e-3p
- mmu-miR-466n-3p
- mmu-miR-669m-3p
- mmu-miR-323-3p
- mmu-miR-1264-3p
- mmu-miR-1195
- mmu-miR-466l-3p
- mmu-miR-466a-3p
